# Abdominal Pain

Organism: Homo sapiens
Source: DisGeNET, all sources
Class: Sign or Symptom

Score 0.3 or more (1):
- IFNA2 (interferon alpha 2)

Score 0.1 to 0.3 (232):
TRPA1, SERPING1, MEFV, PRSS2, SCN5A, CFTR, HFE, IL6, IL10, MSH2, PPOX, PRSS1, TNFRSF1A, NLRP3, ABCA1, ACTG2, ALAD, ALDOB, ANK1, APC, BIRC3, FAS, ATP1A3, BMP2, BMPR1A,
BRCA1, BRCA2, C1QA, C1R, C4A, CASR, SCARB2, CDKN2A, CEL, CLCNKB, CCR1, ABCC2, CPA1, CPOX, NKX2-5, CTLA4, CTNNB1, CD55, DDIT3, DNASE1L3, ECE1, TYMP, EDN3, EDNRB, ELANE,
ELN, EPB41, EPB42, EPOR, EWSR1, F5, FLT1, FSHR, FUS, G6PD, GBA1, GCGR, GDNF, GFI1, GHSR, GLA, GPC3, GNA11, GPR35, MSH6, GTF2I, GYPC, HBB, CFH, HLA-B,
HLA-DPA1, HLA-DPB1, HLA-DQA1, HLA-DQB1, HLA-DRB1, HMBS, HPS1, CFI, IGH, IL12A, IRAK1, JAK2, KIT, KRAS, LIMK1, LRP5, EPCAM, SMAD4, MCM6, CD46, MECP2, MET, MIF, MITF, MLH1,
MPL, MST1, MT-CO1, MT-CO2, MT-CO3, MT-ND1, MT-ND4, MT-ND5, MT-ND6, MT-TF, MT-TH, MT-TL1, MT-TQ, MT-TS1, MT-TS2, MT-TW, MMUT, MVK, MYC, NPM1, NRTN, NUMA1, PIGA, PIK3CA, PML,
PMS1, PMS2, POLG, PRKAR1A, PRKCSH, PRTN3, PTEN, PTPN3, RARA, REST, RET, RFC2, RPS20, SAA1, ATXN2, SCN1B, SDHB, SDHC, SDHD, SLC4A1, SLC12A3, SOX10, SPINK1, SPP1, SPTA1,
SPTB, SRP54, STAT3, STAT4, STAT5B, STK11, TCF4, TGFBR2, TLR4, TP53, TSC1, TSC2, CLIP2, WT1, ZBTB16, KLRC4, CASK, BCL10, BAZ1B, USP8, TRIP13, TRIP12, GTF2IRD1, TMEM94, SH2B3,
TRIM28, TCIRG1, IKZF1, SEMA3C, POMT1, SLCO1B1, CLDN16, CORIN, MALT1, TREH, SEC63, POU6F2, CTRC, FAN1, PALLD, KIF1B, VPS13A, MLYCD, PTPN22, TBL2, OPLAH, MLH3, FOXP1, SLCO1B3, SLC40A1,
RRM2B, PIGT, ERAP1, ADA2, TET2, TRPM4, BCOR, NLRC4, CDH23, NOD2, SEMA4A, ABCG5, ABCG8, PORCN, NABP1, TBL1XR1, PALB2, FIP1L1, PIGY, NLRP12, SLC25A26, DIS3L2, LACC1, IL23R, RNF168,
STOX1, SEMA3D, H19, UBAC2, IRF2BP2, HELLPAR, IL12A-AS1

Score below 0.1, mostly text-mined (69):
CRP, BDNF, OPRM1, TRPV1, ACAD8, GPT, LRG1, ACR, ADAR, ATP12A, ATP4A, DST, TSPO, CACNA1A, CBR3, CCK, CSF3, CTAG1B, DCN, DPP4, ERBB2, ESR1, F2, F2RL1, FAAH,
GCG, GFRA2, GLP1R, SFN, NR3C1, GUCY2C, LPL, MPO, MT1E, NGF, P2RY1, P2RY2, PGC, ABCB1, PLAT, PTGS2, S100A12, SLC5A2, SLC6A4, SST, TAC1, TNF, TNXA, TNXB, UGT1A,
LAT2, CXCR4, ESPL1, FASTK, TBC1D9, CELA3B, TREM1, UGT1A7, UGT1A6, UGT1A1, DYM, ASRGL1, ADGRV1, SIK1, CTAG1A, BTBD8, ASPG, OCLN, SIK1B

UMLS: C0000737
